Organism: Homo sapiens
Source: Harmonizome dataset DGIdb Drug Targets 2026
Set type: drug
Association: protein-drug associations by data aggregation and curation
Measurement: association by data aggregation

Genes (8):
PIK3R5, PIK3R3, PIK3R2, PIK3R1, PIK3CA, PIK3CD, PIK3CB, PIK3CG

Gene set: GSK1059615
A thiazolidinone that is the 5-{[4-(pyridin-4-yl)quinolin-6-yl]methylene} derivative of 1,3-thiazolidine-2,4-dione. A PI3K inhibitor (Chemical Entities of Biological Interest Ontology, CHEBI_71955)
Link: https://dgidb.org/results?searchType=drug&searchTerms=GSK1059615
